# regulation of cell size

Organism: Caenorhabditis elegans
Source: Gene Ontology annotations
Aspect: biological process
Evidence codes: IBA biological aspect of ancestor; IEA electronic annotation; IGI genetic interaction; IMP mutant phenotype

Any process that modulates the size of a cell.

Genes annotated directly (9):
- adt-2 (A disintegrin and metalloproteinase with thrombospondin motifs adt-2;Peptidase M12B domain-containing protein): involved in, IMP PMID:21256840
- ced-4 (Cell death protein 4): involved in, IGI with tfg-1 PMID:18635357
- cul-1 (Cullin-1): involved in, IMP PMID:8681378
- ham-1 (Stork-head box protein ham-1): involved in, IMP PMID:29668718
- let-607 (CREB-H transcription factor homolog let-607): involved in, IMP PMID:18635357
- mak-2 (MAP kinase-activated protein kinase mak-2): involved in, IEA
- rga-5 (Rho-GAP domain-containing protein): involved in, IBA
- tfg-1 (Protein tfg-1): involved in, IMP PMID:18635357
- unc-51 (Serine/threonine-protein kinase unc-51): involved in, IMP PMID:17890369

Further genes annotated to more specific terms (49):
- rpm-1 (E3 ubiquitin-protein ligase rpm-1)
- unc-119 (Protein unc-119)
- sma-1 (Spectrin beta chain)
- let-756 (Protein let-756)
- ets-4 (Transcription factor ets-4)
- vhp-1 (Tyrosine-protein phosphatase vhp-1;protein-tyrosine-phosphatase)
- sad-1 (Serine/threonine kinase SAD-1)
- dbl-1 (Protein dbl-1)
- efa-6 (Exchange factor for Arf-6)
- unc-104 (Kinesin-like protein unc-104)
- swan-1 (WD_REPEATS_REGION domain-containing protein)
- ppm-2 (putative protein phosphatase 2C T23F11.1)
- aqp-11 (Aquaporin)
- zag-1 (Zinc finger E-box-binding homeobox protein zag-1)
- unc-5 (Netrin receptor unc-5)
- glo-4 (X-linked retinitis pigmentosa GTPase regulator homolog)
- mlk-1 (Mitogen-activated protein kinase kinase kinase mlk-1)
- dlk-1 (Mitogen-activated protein kinase kinase kinase dlk-1)
- mkk-4 (MAP kinase kinase mkk-4)
- fsn-1 (F-box/SPRY domain-containing protein 1)
- ttx-3 (LIM/homeobox protein ttx-3)
- spe-10 (Palmitoyltransferase spe-10)
- kin-20 (Casein kinase I isoform delta)
- sma-3 (Dwarfin sma-3)
- aqp-10 (Putative aquaporin-10)
- clec-38 (C-type lectin domain-containing protein 38)
- png-1 (Peptide-N(4)-(N-acetyl-beta-glucosaminyl)asparagine amidase)
- hlh-3 (Helix-loop-helix protein 3)
- slt-1 (Slit homolog 1 protein)
- daf-11 (Receptor-type guanylate cyclase daf-11;guanylate cyclase)
- unc-40 (Netrin receptor unc-40)
- wnk-1 (Serine/threonine-protein kinase WNK)
- unc-76 (MitMem_reg domain-containing protein;UNC-76)
- cebp-1 (CCAAT/enhancer-binding protein homolog 1)
- unc-69 (Short coiled-coil protein;Short coiled-coil protein homolog)
- tax-2 (Cyclic nucleotide-binding domain-containing protein)
- ceh-17 (Homeobox protein ceh-17)
- ima-3 (Importin subunit alpha-3)
- mig-32 (Polycomb group RING finger protein 3 homolog mig-32)
- unc-53 (Adapter protein unc-53;Calponin-homology (CH) domain-containing protein)
- cyk-3 (Ubiquitin carboxyl-terminal hydrolase cyk-3)
- aqp-9 (Aquaporin)
- rig-6 (Contactin rig-6)
- sma-4 (Dwarfin sma-4;MH2 domain-containing protein)
- vha-19 (V-type proton ATPase subunit S1)
- mek-1 (Dual specificity mitogen-activated protein kinase kinase mek-1)
- tax-4 (Cyclic nucleotide-gated channel)
- crml-1 (CARMIL pleckstrin homology domain-containing protein)
- pmk-3 (Mitogen-activated protein kinase pmk-3;mitogen-activated protein kinase)

Identifier: GO:0008361
Synonyms: cell size control
Parent terms: is a regulation of cellular component size
Child terms with annotated genes: cell volume homeostasis (6); positive regulation of cell size (5); regulation of extent of cell growth (40)
